Organism: Gallus gallus
Source: miEAA, miRBase Seed family mature

microRNAs (1):
- gga-miR-1568

microRNA set: ACUCAUA
